Organism: Homo sapiens
Source: miEAA, miRBase Seed family mature

microRNAs (1):
hsa-miR-582-3p

microRNA set: AACUGGU
